Organism: Schizosaccharomyces pombe
Source: PomBase single-locus phenotype annotations

Genes whose perturbation gives this phenotype (4):
- arf6 (ADP-ribosylation factor-like protein Arf6): arf6delta (deletion, microscopy) PMID:34958661; arf6-T52N-mNG (amino_acid_mutation, Not assayed or wild type, microscopy) PMID:34958661
- cdr2 (serine/threonine protein kinase Cdr2): cdr2-E177A (amino_acid_mutation, Overexpression, microscopy) PMID:36574843; cdr2delta (deletion, microscopy) PMID:22427686; cdr2delta (deletion, microscopy) PMID:34958661
- rng2 (IQ motif containing GTPase activating protein): rng2-pdeltaIQ (partial_amino_acid_deletion, Not assayed or wild type, cell growth assay) PMID:23615450
- syt22 (guanyl-nucleotide exchange factor): syt22delta (deletion, microscopy) PMID:34958661

Further genes annotated to more specific terms (1):
- mid1 (anillin-related medial ring protein Mid1)

Phenotype: abolished protein localization to medial cortical node during mitotic interphase
A cell phenotype observed in the vegetative growth phase of the life cycle in which the localization of a protein to the medial cortical nodes is abolished during interphase of the mitotic cell cycle.
Identifier: FYPO:0007139
Synonyms: abolished protein localisation to medial cortical node during mitotic interphase; abolished protein localization to cortical medial dot during mitotic interphase; abolished protein localization to medial cortical node during interphase during vegetative growth; abolished protein localization to medial cortical node during interphase of mitotic cell cycle; abolished protein localization to medial cortical nodes during mitotic interphase; protein localization to medial cortical node abolished during mitotic interphase
Parent terms: is a abolished protein localization to medial cortical node
Child terms with annotated genes: abolished protein localization to medial cortical node, with protein mislocalized to cytoplasm during mitotic interphase (1)
